large ribosomal subunit rRNA binding
Macaca mulatta, Gene Ontology annotations

Binding to large ribosomal subunit RNA (LSU rRNA), a constituent of the large ribosomal subunit. In S. cerevisiae, this is the 25S rRNA.

Identifier: GO:0070180
Synonyms: 25S rRNA binding; LSU rRNA binding
Parent terms: is a rRNA binding
Child terms with annotated genes: mitochondrial ribosomal large subunit rRNA binding (3)
Aspect: molecular function
Evidence codes: IBA biological aspect of ancestor; IEA electronic annotation

Genes annotated directly (1):
- DDX55 (DEAD-box helicase 55): enables, IEA

Genes annotated directly: enables, IBA (15):
- A0A5F7ZAE3
- A0A5F7ZN65
- A0A5F8AAV9
- A0A5F8AV28
- BOP1 (BOP1 ribosomal biogenesis factor)
- F6SB08
- F7D723
- F7ELU1
- F7G7L4
- F7HPA0
- LOC720019 (60S ribosomal protein L12-like)
- MRPL11 (mitochondrial ribosomal protein L11)
- PES1 (pescadillo ribosomal biogenesis factor 1)
- RPL12 (ribosomal protein L12)
- RPL23 (ribosomal protein L23)

Further genes annotated to more specific terms (3):
MTERF4 MTG2 RPUSD4
